# X-linked chondrodysplasia punctata 1

Organism: Homo sapiens
Source: Rat Genome Database disease ontology annotations
Evidence codes: EXP inferred from experiment; IAGP association of genotype and phenotype; ISS sequence or structural similarity

A chondrodysplasia punctata that is characterized by maxillary hypoplasia, stippled chondrodystrophy, flat nasal tip and short columella, and that has material basis in a mutation in the ARSE gene on chromosome Xp22.

Genes annotated directly (3):
- ARSL (arylsulfatase L): EXP from CTD PMID:18348268; IAGP from ClinVar; IAGP from OMIM; 12 more
- EBP (EBP cholestenol delta-isomerase): ISS from MouseDO
- NSDHL (NAD(P) dependent 3-beta-hydroxysteroid dehydrogenase NSDHL): ISS from MouseDO

Identifier: DOID:0060292
Synonyms: ARSE-RELATED DISORDERS; ARSL-RELATED DISORDER; arylsulfatase E deficiency; Brachytelephalangic Chondrodysplasia Punctata; CDPX1; chondrodystrophia calcificans congenita
Parent terms: is a X-linked recessive disease; is a chondrodysplasia punctata
